# cellular response to nitrogen starvation

Organism: Gallus gallus
Source: Gene Ontology annotations
Aspect: biological process
Evidence codes: IBA biological aspect of ancestor

Any process that results in a change in state or activity of a cell (in terms of movement, secretion, enzyme production, gene expression, etc.) as a result of deprivation of nitrogen.

Genes annotated directly: involved in, IBA (4):
ATG7 BECN1 GABARAPL2 MAP1LC3B

Identifier: GO:0006995
Parent terms: is a cellular response to starvation; is a cellular response to nitrogen levels
